Therapeutic Target Database, successful target

Drugs by highest clinical status
Approved: Pentosan Polysulfate (modulator)
Phase 3: Ad5FGF-4 (modulator); Alferminogene tadenovec (modulator); Generx

Function: Plays an important role in the regulation of embryonic development, cell proliferation, and cell differentiation. Required for normal limb and cardiac valve development during embryogenesis.
Class: Heparin-binding growth factors family
Synonyms: Transforming protein KS3; Heparinbinding growth factor 4; Heparin secretorytransforming protein 1; HST1; HST; HBGF4; Fibroblast growth factor 4; FGF4
Gene: FGF4
Target: Fibroblast growth factor-4 (FGF4)
